Organism: Homo sapiens
Source: DoRothEA, low-confidence levels D and E
Confidence scale: A (highest, curated) to E (lowest, predicted from motifs or co-expression)

Confidence D, positive mode of regulation (16):
- ABCB1 (ATP binding cassette subfamily B member 1)
- CCND2 (cyclin D2)
- CDKN1B (cyclin dependent kinase inhibitor 1B)
- FAS (Fas cell surface death receptor)
- FDPS (farnesyl diphosphate synthase)
- FOS (Fos proto-oncogene, AP-1 transcription factor subunit)
- FXR2 (FMR1 autosomal homolog 2)
- GFI1B (growth factor independent 1B transcriptional repressor)
- H1-5 (H1.5 linker histone, cluster member)
- HBB (hemoglobin subunit beta)
- HLA-DQA2 (major histocompatibility complex, class II, DQ alpha 2)
- HLA-DRA (major histocompatibility complex, class II, DR alpha)
- HOXB7 (homeobox B7)
- LPIN1 (lipin 1)
- SOX18 (SRY-box transcription factor 18)
- SOX3 (SRY-box transcription factor 3)

Transcription factor: NFYC (nuclear transcription factor Y subunit gamma)
